regulation of slow-twitch skeletal muscle fiber contraction
Homo sapiens, Gene Ontology annotations

Any process that modulates the frequency, rate or extent of slow-twitch skeletal muscle contraction.

Identifier: GO:0031449
Synonyms: regulation of slow-twitch skeletal muscle contraction
Parent terms: is a regulation of twitch skeletal muscle contraction
Regulates: regulates slow-twitch skeletal muscle fiber contraction
Aspect: biological process
Evidence codes: IEA electronic annotation; IMP mutant phenotype; ISS sequence or structural similarity

Genes annotated directly (2):
- MYH7 (myosin heavy chain 7): involved in, IMP (occurs in soleus muscle) PMID:7883988
- STRIT1 (small transmembrane regulator of ion transport 1): involved in, IEA; ISS
